Transcription factor: LMX1A (LIM homeobox transcription factor 1 alpha)
Species: Homo sapiens
Database: ChEA3 tissue library, lymphatic
Content: genes co-expressed with the factor in samples of this tissue

Co-expressed genes (300):
SCARA5, DPT, MGP, MYOC, CCN3, OMD, GDF10, CFD, DCN, ECM2, ACKR3, PLAC9, OGN, CPE, MFAP5, GSN, PAMR1, SOD3, GLT8D2, XG, CCN5, DOK5, GADD45B, TNXB, CRLF1,
FAM180B, MT1M, PODN, C1QTNF7, PI16, KLF4, RP11-481H12.1, SYNDIG1, CPXM2, SFRP1, LHFPL6, HPSE2, TBX15, EMP1, TSPAN8, RIPPLY2, TUBAL3, AQP1, PRELP, HIGD1AP11, FBLN1, NEXN, PCOLCE2, RND3, ROBO3,
MFAP4, SLC1A7, PDLIM3, FMOD, MAOB, FSTL3, SLC25A25, VIT, THBD, C1QTNF2, ANGPTL1, IGFBP6, MXRA8, CTSK, SORBS1, CCDC3, GSTM5, HRCT1, CHRDL1, BDH2, ANGPTL5, PLA2G4A, MMP23A, SELP, RP11-309L24.6,
EGR1, CRYAB, FBLN2, ADAM33, PDZRN3, GPC3, HSPB8, TGFB3, SPARCL1, ID4, CYP4X1, KLF9, GAS6, TPM2, MT1A, SLIT3, C1QTNF1, GASK1A, RAMP2, ANKRD29, HSPB3, HMGCLL1, TMOD1, RAPGEF4, ADAMTS1,
PHYHIP, INMT, CASKIN2, CXCL2, PLPP3, CLEC3B, TPSB2, FILIP1L, SMOC2, COPZ2, CCN1, IRAG1, CASQ2, PLA1A, RXRG, ITPKC, PPP1R1A, ATP1A2, MYLK, LEFTY2, AOC3, COL16A1, SOCS3, ITGA7, TPSAB1,
TNNI3K, RERG, FBLN7, EFEMP2, TMEM47, NFIL3, RASL12, DSTN, TPPP3, RBPMS, MYLKP1, EDIL3, PLN, BCL2L2, RP11-145O15.2, APCDD1, ABCA8, OSR2, NR4A1, TEAD3, ITIH5, ANO1, RAMP3, HBEGF, PROS1,
IGSF10, PALM, DES, PLCXD3, CHSY1, CYP4Z1, SGCE, MSRB3, CSDC2, CSRNP1, FXYD1, TAMALIN, DEPP1, SERTAD1, CNN1, ABCA10, ENTREP1, C1R, GAS1, SCARA3, CRTAP, SGCD, DNAJC18, SLC25A47, DCAF12L2,
FZD7, MT1E, AL513122.2, LGALS3, APOLD1, SGCA, CYBRD1, CAP2, HSPB2, HSPB7, DAB1, CYP4F24P, FHL1, FCER1A, CXCL14, NPAS4, ANGPTL2, LMOD1, SCN4B, GDF3, THBS4, TPM1, TRIB1, MT1HL1, TNS2,
HTR2A, MYOCD, PDZRN4, TNNT3, OSBPL1A, TCEAL4, INPP1, TRIM54, DLC1, PTGIS, ACTA2, MT1X, KLF11, RRAD, OLFML3, MMP28, MEDAG, PMP22, AEBP1, ARHGEF15, LRRN4CL, ELN, PARM1, NXPH3, JPH2,
DTNA, GNAT1, HOXC12, AC108448.2, NBL1, NTRK3, GOLGA6L4, MRAS, SPEG, ALKAL2, SLC26A10P, PCDHB4, THRSP, PALMD, PLA2G5, PDGFRL, LUM, SELENOW, PID1, KANK2, ACTG2, HMGB3P10, C11orf96, CFL2, ASPN,
KCNS2, MYH11, NTS, CSRP1, FILIP1, PXDC1, ADCY4, EBF2, PDE1A, CYGB, GABRG1, IL33, HRC, PLP1, HSPB2-C11orf52, FHL2, NPTN, OLFML1, DBNDD2, MT1JP, CSGALNACT1, LTBP4, DNAJB5, SLC25A1P1, SLMAP,
CCL8, PDGFC, ADAMTS3, FOXC1, BOC, S100A13, SOX7, RCAN1, PCDHB7, PALLD, SHOX2, RGMA, SEMA3B, SBDS, IL6, SBSPON, HERC2P9, TNFRSF10D, COMP, ATF3, BMERB1, CDKN1A, HLF, FHL5, IER3
